Organism: Homo sapiens
Source: DISEASES (Jensen lab), experiments channel; confidence from 1 to 5

Genes annotated directly: confidence 2, TIGA (449):
ACOXL, ACP4, ADAM15, ADGRG1, ADGRG3, ADGRG5, ADNP, AFM, AFP, ALB, ALOX5, ANO7, APEH, APOLD1, AR, ARFRP1, ARHGAP6, ARL3, ARMC2, ASB13, ASCL2, ATP2B1, ATP6V1C2, ATP9B, B3GAT1,
B3GNT8, BCAS4, BCKDHA, BCL2, BCL2L11, BHLHA15, BIK, BRI3, BSN, C11orf21, C11orf65, C19orf33, C19orf48P, C1QL4, C2orf68, C9orf78, CABLES2, CASP10, CASP8, CATSPERG, CBY1, CCDC102A, CCDC117, CCDC32, CCDC88C,
CDCA2, CDKN1B, CDKN2A, CDKN2B, CEACAM21, CENPS, CENPVL3, CFLAR, CHD3, CHEK2, CHMP2B, CKS1B, CLDN11, CLK4, CLPTM1L, CNTROB, COL23A1, COL6A3, COPRS, CORT, COX11, CPAMD8, CREB3L4, CREBL2, CRTC2,
CTBP2, CTSS, CTXND2, CYB5D1, CYB5R2, DCST1, DCST2, DDHD1, DDX47, DDX52, DENND4B, DFFA, DGLUCY, DIP2C, DLEU7, DMAC2, DMRTA1, DNAH2, DNAJB8, DNAJC22, DNAL4, DOCK2, DPF1, DPM1, DRC7,
DTX4, EBF2, EEF1A2, EEFSEC, EFNA3, EFNA4, EHBP1, EIF4B, EMSY, ENSA, ERICH4, ESR2, EXOSC5, EXPH5, EZHIP, FAM111A, FAM111B, FAM156A, FAM156B, FAM227A, FARP2, FBRSL1, FERMT2, FGF10, FGFR2,
FLACC1, FLAD1, FMN1, FNBP1, FNDC11, FOXP4, GALNT9, GATA2, GATA5, GATAD2B, GDF7, GDI2, GEMIN4, GGCX, GJB1, GLB1L2, GLB1L3, GLOD4, GLYATL1B, GMEB2, GNB1L, GNPNAT1, GNS, GOLPH3L, GP1BB,
GPR143, GPR19, GPR32, GPR68, GPRC6A, GRHL1, GRHL3, GRK2, GTPBP1, GUCY2D, HAUS6, HAUS8, HDLBP, HELZ2, HLA-DRA, HLF, HNF1B, HORMAD1, HOXB13, HOXB7, HS1BP3, HSCB, HTR3A, HTR3B, IGF2,
IGF2R, INCENP, INS, INS-IGF2, IRX4, ITGA6, ITGB8, JADE2, JAZF1, JOSD1, JTB, KCNAB3, KCNG1, KCNK6, KDM2A, KDM6B, KLF11, KLF4, KLF5, KLK1, KLK15, KLK2, KLK3, KLK4, KLK5,
KLK6, KNL1, KRT18, KRT4, KRT78, KRT79, KRT8, LAMA5, LARP4B, LCTL, LDAH, LENEP, LIME1, LMTK2, LRRN2, MAD1L1, MAP2K1, MARCHF8, MAT2A, MBNL1, MCAT, MDFI, MDM4, MED12, MLPH,
MMP20, MMP7, MNAT1, MOCS3, MPEG1, MRM2, MRM3, MRPL36, MSMB, MST1, MTERF4, MTRF1L, MX1, MYEOV, MYO6, MYO9B, NAA38, NCOA4, NDUFS6, NEDD9, NIPAL3, NKIRAS1, NKX2-6, NKX2-8, NKX3-1,
NLGN3, NOL10, NONO, NPTXR, NR1D2, NUCKS1, NUDT11, NUP210L, NXN, OLFML1, OPHN1, OTX1, PACSIN2, PASK, PAX9, PBXIP1, PDLIM5, PEX14, PGD, PHB1, PHC3, PHOSPHO1, PIK3C2B, PKNOX2, PLIN2,
PM20D1, PMVK, POGLUT3, POU1F1, POU5F1, POU5F1B, PPDPF, PPFIBP2, PPIF, PPL, PPP1R14A, PPP1R15B, PPP1R7, PRAC1, PRAC2, PRKCI, PRLH, PRPH, PRRX2, PTGES, PTK6, PXYLP1, PYGO2, RAB13, RAB17,
RAB29, RAD23B, RAD51, RAD51B, RASSF3, RASSF6, RBBP8NL, RFX6, RGS17, RHOD, RNF123, RNF181, RNF227, RPL15, RPS21, RPS27, RPUSD2, RRAGA, RTEL1, RTL10, RUVBL1, SACK1F, SALL3, SAXO1, SCGB1D1,
SCGB2A1, SCUBE1, SEC14L5, SENP6, SEPTIN2, SEPTIN5, SESN1, SFTPB, SFXN2, SHC1, SHROOM2, SHROOM3, SIDT1, SIPA1L3, SIX1, SIX4, SKIL, SLC22A1, SLC22A2, SLC22A3, SLC25A21, SLC25A37, SLC2A12, SLC2A4RG, SLC37A2,
SLC39A1, SLC41A1, SLC6A18, SLC6A19, SLC6A3, SLC7A14, SLC7A3, SMIM13, SNRPC, SPANXN5, SPATS2, SPDL1, SPICE1, SPINT2, SRMS, SSX2B, STK25, STMN3, STPG1, STXBP4, STYX, SUFU, SUGCT, SUN2, SYNE2,
SYNRG, SYT9, TAF1B, TASOR2, TAX1BP1, TBPL1, TBX1, TCF19, TCF7L2, TECPR1, TERT, TET2, TEX11, TH, THADA, TIMM23, TLCD3A, TMEM123, TMEM150A, TMEM218, TMEM88, TMEM91, TMPRSS2, TNFRSF6B, TNRC6B,
TNS3, TOMM22, TOR1A, TOR1B, TPCN2, TPD52, TRAPPC1, TRIM8, TROAP, TSBP1, TSPAN32, TSPO, TTC28, TTLL1, TTLL12, TTLL6, TUBA1A, TUBA1C, UBAP2, UBE2E1, UBN1, USE1, USF3, USP20, USP28,
USP39, UTP6, VAMP5, VAMP8, VGLL3, VPS53, WBP1L, WDPCP, WDR11, XAGE3, XAGE5, XBP1, YIF1B, ZBTB20, ZBTB38, ZBTB46, ZBTB7B, ZFAND4, ZGPAT, ZMIZ1, ZMYM3, ZNF652, ZRANB1, ZWILCH

Genes annotated directly: confidence 1, TIGA (763):
PSMC3, EIF2S2, TOR1AIP2, RPS9, CRISPLD2, E2F4, ITGB1BP2, KLC2, CARS1, ECT2, PEBP4, TMEM151A, ZNF827, ITGA2B, SEC11C, MCL1, SREBF1, TAB3, CLDN14, EIF4E2, SMC1B, ETV3, TPK1, BNIP2, LRP10,
UQCC1, PLEKHG4, MAPRE1, PRC1, RHOBTB2, GLIS2, TFAP4, TMEM204, INSYN2B, BANK1, DIPK1A, TGM1, MTMR3, MTMR4, GLYR1, HLA-B, VTI1A, N4BP2L2, SETD9, FAM131C, XTBD1, MAP3K1, PABPN1, PSME2, CCHCR1,
ATF6B, GPATCH8, MEX3A, YLPM1, NECAB3, CDC42EP3, FAM110A, IGF1R, EFS, TRIM10, PAGE4, LTB4R, ZNF19, SETD4, FSHR, SOWAHB, ZNF526, ASIP, TLE4, AMELX, POLE, MTF2, MIPOL1, SOX15, SEC61A1,
WDR87, BNIPL, MRPS18A, TOR1AIP1, TNFRSF10B, UQCRHL, VASN, HLCS, SNRPA1, UBE3B, PAM16, C16orf89, LILRA6, C20orf203, NIBAN2, PPT2, FGFR4, SPI1, GID4, FLT3LG, CDKAL1, GNL1, TRIM31, SERPINA10, WDTC1,
QSER1, LRCOL1, FBH1, PITPNB, SELENOS, TRIM15, IRF9, MIER3, SEPTIN12, HLA-DQA1, PYGB, INKA1, EFCAB8, TAT, NOTCH4, RNF212B, MAGI2, TNFRSF10C, SLC5A3, BTNL2, CCDC54, MDC1, SSR2, RFX7, SIM2,
SMAD6, ZNF236, CELF1, SLC45A3, ZFP36L2, SNED1, POLI, PDSS2, MYNN, KRT3, PPP4R4, CLCNKB, KIAA0513, MTMR9, ADSS1, DNAJA3, ZNF217, MRPS18B, LAMC2, RNF31, MPDU1, HLA-DQB2, PLEKHA2, STK39, CBR1,
GPSM3, BRMS1, JPT2, CERS2, HLA-C, SLK, SCOC, MLLT11, HYCC1, ANKRD17, HSF5, NCEH1, IL20RB, RAB2A, TBC1D5, ACP3, CRAMP1, B4GAT1, N4BP2L1, CLDN23, HORMAD2, B4GALNT2, TMEM222, FAM171A2, SH3RF1,
SOX14, ABHD12, COX16, OR2A1, RPA1, PRL, ITPK1, RASA2, GUCY2C, MGAT5, VPS33B, TMEM217, SMIM22, CBR3, ADAM20, RASA1, MPHOSPH6, ZDHHC1, LRRIQ4, DHRS1, NDUFC2-KCTD14, STYXL2, MRPL52, PPP1R11, DNAAF10,
SENP3, REM2, RNF5, PRR12, HSPB7, LILRB5, CDC50B, TBC1D9, CHMP4A, EIF2B2, IRF3, DLST, WRAP53, CLCNKA, NBEA, MRPL18, PWWP2A, KLC1, AAMDC, BOD1, EFNA1, IRS2, UBE2E2, NT5DC4, CAMKV,
ENTPD6, GDF5, STMN4, CMTM5, ALG1, LILRA4, MVK, REPS2, PNO1, SRARP, INHBB, TRIM59, GNGT2, TBC1D22B, SCAF1, SERPINA1, MED6, CEP170B, ABI3, SRL, NPAT, FABP6, TUBB, INTS4, SLC12A3,
REC8, NUP93, FKBPL, AHCY, MTAP, EGFL8, STXBP1, ODAD2, RSF1, NOP9, SATB1, ADAR, ACTRT3, CPNE4, FES, RUNX1, WTAP, TAF11, ATP1B2, MEIS1, VPS4B, RCAN1, DNAH11, PPP1R3E, KRTAP5-1,
LAIR1, PSORS1C2, MUCL3, DENND5A, RBM23, ANLN, NINL, LACTB2, PRMT5, MADD, RPL4, LAMC1, IFT140, GMPPB, PPP1R18, RABGGTA, EMC9, PPP1R13B, MAST2, IPO4, IL2RG, SLC39A13, ANKS1A, SYAP1, C5orf67,
VRK2, DCAF12, SERPINA11, EFHD1, ADAMTSL4, ZNF462, ARHGEF5, CHCHD5, KCTD14, TOM1L2, CNIH2, XKR6, SIK2, GVQW3, HDGFL1, TBX3, GIGYF2, LRRK1, ANXA9, GTF2A2, NCKAP5, CTSK, POU2F2, FHOD1, ILRUN,
HLA-A, ART4, RAB25, MMP14, KLHL24, ADAM21, ZBTB35, FOXP1, SLC39A8, SYNJ2BP, SERPINA9, ATF7IP, DCLK1, POU2F1, PPP2R1B, FLOT1, MAD2L1BP, NEDD8, HLA-DRB1, DNMT3B, SOX13, PSME1, SAMD3, LILRB3, SSBP3,
FCGRT, EIF3E, EVI5, PIK3R3, ABHD16B, MYO16, ADCY4, SLC29A2, BCL2L1, RCN3, NSD1, ABCF1, GPR3, RTN4RL1, MRPS6, PMCH, SH3PXD2A, ZBTB17, TSHZ2, SHBG, PACS1, HSD17B2, AOAH, SLC38A6, PTRH1,
PFKM, RPS6KL1, SCRT2, TP53, RSPO2, UBE3A, L3MBTL3, BRSK2, ZW10, BCL2L2, C1orf56, ARNT, CEP250, HAAO, KPNA4, DUSP4, C9orf152, GRB10, MRGPRE, LTB4R2, AP1G1, PGF, ARHGEF28, PUM1, C18orf54,
TARS2, TCF4, MAST4, TCP11L1, TTC9, MTA3, PHYKPL, DOP1B, TACC1, LRRC34, NOBOX, NIM1K, PROX2, YEATS2, DNAJC5, TBX5, ATE1, LILRA5, EGF, RPRD2, C20orf173, FOXA1, FOXO4, DHX16, PRRG2,
PRMT1, GRN, SFTA2, RCOR1, TXLNG, FBLIM1, RFX3, SDHAF4, ZBTB7C, NCMAP, C6orf136, POLR1H, NPAS4, MYBPC3, SUPT4H1, BCL2L2-PABPN1, KIAA0930, SLC20A1, OXA1L, STN1, BLTP3A, RRH, ANKH, CDCA7L, RNASEH2B,
EFNB3, ATM, NAGPA, CDHR4, FAF1, SYTL1, ROGDI, ALG9, WASF2, SLC52A3, MAPK8IP3, SIAH2, AKT1, GINS1, MMAB, SYT12, SLC9A5, CD164L2, MAN2A2, IL25, BBX, TTC1, SEPTIN11, PARPBP, FITM1,
WASHC3, TXNDC8, FURIN, GCLC, UNC45A, PCSK6, NAALADL2, GCNT3, ERF, LMNA, COX18, TSSK4, RCCD1, CNRIP1, PYGO1, SAR1B, DPY19L4, SUGP1, SOBP, NRIP3, CDCA7, NMRAL1, HERPUD1, HMGCS1, ZAR1L,
FGF19, MAU2, PARL, MAP3K6, KDSR, TCP1, LRIT3, DAG1, CDC42SE1, EEPD1, GMPR2, TMEM106C, RIN1, PRR3, LRRC36, HLA-DRB5, PLEKHH2, RAPSN, TINF2, ZFYVE21, DCUN1D1, FBXL9P, TMEM244, OXER1, ERICH6,
SAT2, GTPBP2, RALB, SPEN, TRAIP, MARVELD3, PRRG4, TMEM9B, TANC2, E2F1, TSR2, MAML3, STARD6, MPO, FRY, TPX2, NFIB, TEX9, GPA33, COL2A1, MYH7, RPS11, MUC21, HIBADH, TRIM26,
ETS2, DNAJC1, C6orf15, CYS1, DPM3, ZNF346, NEK1, SCUBE2, CORO7, GHSR, SIRAL2, C12orf60, P2RX2, RRAS, ATAT1, NLRC5, CWC22, TSSK6, SETDB1, RALY, CFAP157, HLA-DQA2, COX4I2, RNF39, MYCN,
CXorf65, BCL2L12, SMAP1, SOD2, MGLL, RSPH9, GMCL2, INF2, CIC, H4C16, PBX2, ADRA1B, RCAN3, UPK3A, KATNB1, TNFSF10, AGPAT1, MDP1, EIF4A1, CEP350, AGER, FZD2, TSHZ1, NOSIP, H2AJ,
ETV3L, BCAS1, MAP3K21, ADGRL2, ECM1, DCAF11, NCK1, SLC35G5, TSEN34, SMCO3, MATCAP2, PSORS1C1, CD248, BRCA2, TPPP3, SEMA4A, SMIM21, SIVA1, LHX2, SDC3, ESRP1, CLIC6, MBD2, RIBC2, IRX3,
SENP1, TXN, CCNH, TRIM40, PPP2R2A, ADAMTS9, MOB2, CHSY1, NRM, FXR2, ZDHHC7, KLF7, ATPAF2, ADAMTSL1, ELMO3, GATAD2A, FGD1, SLC22A17, GABPB2, LILRB2, MINDY1, CHMP4B, PRR20G, LMO7, HDDC3,
PSMB7, KIFC3, ANGPT4, SLC35G2, RNF43, YIF1A, PRTG, ZFHX3, PRRT1, PPP3R1, FCN3, PMF1, POLR1C, PPP1R10, ZNF341, CIDEB, NEK6, KCTD19, CLDN25, FANCL, ATP11B, NUP37, SERPINA6, LAMTOR2, POLR1B,
NUF2, ZNF532, TRAM1, KCNN3, RAB1B, RPL13A, SP4, SMAD2, CD68, GSK3A, GMDS, AMIGO3, MRGPRG, RGS5, FAM135A, CDKN2C, TMEM17, RAB11FIP4, XRCC3, SLC25A44, ZBTB42, PCNX2, RPL5, MX2, COMMD7,
RBBP7, PIM1, WBP11, CHGA, TM9SF1, MAP3K9, ACAT2, OCM2, TMEM208, CCND1, IKZF2, PRUNE1, LRRFIP1, CETP, OSBPL5, NDUFA13, MAP6D1, WNK3, UBQLN4, DUSP8, MUC22, MYH6, PHLPP2, UBE2R2, SLC50A1,
TCF21, SDK1, SNAPC5, DDX10, KCTD10, PXMP4, IP6K1, HNRNPAB, ANKRD16, PNLDC1, UCHL3, LIPJ, LRRC31, KCNE2, FOXC1, PAGE1, CKAP2L, RMDN3, UBA7, SLC7A7, KBTBD12, DRC3, FTHL17, COBL, RNLS,
SMYD4, TOMM7, DDC, MECOM, LTO1, PRKCH, DEDD2, TPD52L2, TSPOAP1, SH3GL2, NEDD4, DEPDC7, CHD7

Term: prostate carcinoma
A prostate cancer that has material basis in abnormally proliferating cells derives from epithelial cells.
Identifier: DOID:10286
Synonyms: carcinoma of prostate
Parent terms: is a prostate cancer; is a carcinoma
